Hypocalcemic vitamin D-dependent rickets ORPHA:289157
Homo sapiens, Enrichr library Orphanet Augmented 2021

Set type: genes associated with a disease
Resource: http://www.orphadata.org/

Genes (102):
- ACTL6A (actin like 6A)
- ACTR5 (actin related protein 5)
- AFG2B (AAA ATPase AFG2B)
- ALG2 (ALG2 alpha-1,3/1,6-mannosyltransferase)
- ALG5 (ALG5 dolichyl-phosphate beta-glucosyltransferase)
- ALKBH1 (alkB homolog 1, histone H2A dioxygenase)
- ALKBH2 (alkB homolog 2, alpha-ketoglutarate dependent dioxygenase)
- BCS1L (BCS1 ubiquinol-cytochrome c reductase complex chaperone)
- BNIP1 (BCL2 interacting protein 1)
- BORA (BORA aurora kinase A activator)
- BYSL (bystin like)
- C19orf48P (chromosome 19 open reading frame 48, pseudogene)
- C1orf74 (chromosome 1 open reading frame 74)
- CCT8 (chaperonin containing TCP1 subunit 8)
- CDCA4 (cell division cycle associated 4)
- CHAC2 (ChaC glutathione specific gamma-glutamylcyclotransferase 2)
- CLP1 (cleavage factor polyribonucleotide kinase subunit 1)
- CSTF2 (cleavage stimulation factor subunit 2)
- CYP27B1 (cytochrome P450 family 27 subfamily B member 1)
- CYP2R1 (cytochrome P450 family 2 subfamily R member 1)
- DAP3 (death associated protein 3)
- DARS2 (aspartyl-tRNA synthetase 2, mitochondrial)
- DBF4 (DBF4-CDC7 kinase regulatory subunit)
- DDX12P (DEAD/H-box helicase 12, pseudogene)
- DDX21 (DExD-box helicase 21)
- DDX28 (DEAD-box helicase 28)
- DDX31 (DEAD-box helicase 31)
- DDX39A (DExD-box helicase 39A)
- DDX56 (DEAD-box helicase 56)
- DHX15 (DEAH-box helicase 15)
- DKC1 (dyskerin pseudouridine synthase 1)
- DPH2 (diphthamide biosynthesis 2)
- DSN1 (DSN1 component of MIS12 kinetochore complex)
- DUSP12 (dual specificity phosphatase 12)
- EIF3D (eukaryotic translation initiation factor 3 subunit D)
- EZH2 (enhancer of zeste 2 polycomb repressive complex 2 subunit)
- FANCG (FA complementation group G)
- FASTKD3 (FASTK mitochondrial RNA regulator 3)
- FASTKD4 (FASTK mitochondrial RNA regulator 4)
- FIGNL1 (fidgetin like 1)
- GAR1 (GAR1 ribonucleoprotein)
- GART (phosphoribosylglycinamide formyltransferase, phosphoribosylglycinamide synthetase, phosphoribosylaminoimidazole synthetase)
- GEMIN4 (gem nuclear organelle associated protein 4)
- GNL3 (G protein nucleolar 3)
- GTPBP4 (GTP binding protein 4)
- ILF2 (interleukin enhancer binding factor 2)
- INTS14 (integrator complex subunit 14)
- KTI12 (KTI12 chromatin associated homolog)
- LBHD1 (LBH domain containing 1)
- LRR1 (leucine rich repeat protein 1)
- MANF (mesencephalic astrocyte derived neurotrophic factor)
- MARS1 (methionyl-tRNA synthetase 1)
- MARS2 (methionyl-tRNA synthetase 2, mitochondrial)
- METTL1 (methyltransferase 1, tRNA methylguanosine)
- MSTO1 (misato mitochondrial distribution and morphology regulator 1)
- MSTO2P (misato family member 2, pseudogene)
- MTERF3 (mitochondrial transcription termination factor 3)
- MTFP1 (mitochondrial fission process 1)
- MTFR2 (mitochondrial fission regulator 2)
- NDC1 (NDC1 transmembrane nucleoporin)
- NEMP1 (nuclear envelope integral membrane protein 1)
- NIP7 (nucleolar pre-rRNA processing protein NIP7)
- NIPA2 (NIPA magnesium transporter 2)
- NOL11 (nucleolar protein 11)
- NOP16 (NOP16 nucleolar protein)
- NOP2 (NOP2 nucleolar protein)
- NPM3 (nucleophosmin/nucleoplasmin 3)
- NR2C2AP (nuclear receptor 2C2 associated protein)
- NSUN2 (NOP2/Sun RNA methyltransferase 2)
- NUP85 (nucleoporin 85)
- OXSM (3-oxoacyl-ACP synthase, mitochondrial)
- PCNA (proliferating cell nuclear antigen)
- PDCD2 (programmed cell death 2)
- PDSS1 (decaprenyl diphosphate synthase subunit 1)
- PIGW (phosphatidylinositol glycan anchor biosynthesis class W)
- PINX1 (PIN2 (TERF1) interacting telomerase inhibitor 1)
- POLG2 (DNA polymerase gamma 2, accessory subunit)
- POLR1C (RNA polymerase I and III subunit C)
- POP1 (POP1 ribonuclease P/MRP subunit)
- PPIH (peptidylprolyl isomerase H)
- PRELID3B (PRELI domain containing 3B)
- PRPF4 (pre-mRNA splicing tri-snRNP complex factor PRPF4)
- RAE1 (ribonucleic acid export 1)
- RCC1 (regulator of chromosome condensation 1)
- RCE1 (Ras converting CAAX endopeptidase 1)
- RFC4 (replication factor C subunit 4)
- RFWD3 (ring finger and WD repeat domain 3)
- SAAL1 (serum amyloid A like 1)
- SHMT2 (serine hydroxymethyltransferase 2)
- SLC35F2 (solute carrier family 35 member F2)
- SMPD2 (sphingomyelin phosphodiesterase 2)
- SNRPA1 (small nuclear ribonucleoprotein polypeptide A')
- TFB2M (transcription factor B2, mitochondrial)
- TGDS (TDP-glucose 4,6-dehydratase)
- TOE1 (target of EGR1, exonuclease)
- TRAIP (TRAF interacting protein)
- TWNK (twinkle mtDNA helicase)
- WDR4 (WDR4 tRNA N7-guanosine methyltransferase non-catalytic subunit)
- WDR53 (WD repeat domain 53)
- YARS2 (tyrosyl-tRNA synthetase 2)
- YRDC (yrdC N6-threonylcarbamoyltransferase domain containing)
- ZWINT (ZW10 interacting kinetochore protein)
